Organism: Homo sapiens
Source: miEAA, HMDD precursor

microRNAs (6):
- hsa-mir-17
- hsa-mir-18a
- hsa-mir-19a
- hsa-mir-19b-1
- hsa-mir-20a
- hsa-mir-92a-1

microRNA set: Hemangiosarcoma
